# Immature cortical thymic epithelial cell, Thymus

Organism: Homo sapiens
Source: CellMarker 2.0
Tissue: Thymus
Condition: normal

Marker genes (2):
- ZBED2 (zinc finger BED-type containing 2): experiment (PMID 34659232)
- CCN2 (cellular communication network factor 2): reported as CTGF; experiment (PMID 34659232)

Papers: Novel Combination of Surface Markers for the Reliable and Comprehensive Identification of Human Thymic Epithelial Cells by Flow Cytometry: Quantitation and Transcriptional Characterization of Thymic Stroma in a Pediatric Cohort. Frontiers in immunology 2021 (PMID 34659232)
